Organism: Homo sapiens
Source: singleCellBase
Tissue: Brain

Markers, PMID 32976764 (1):
CRYAB

Cell type: Truncated radial glia, Brain
Papers: Electrophysiological Maturation of Cerebral Organoids Correlates with Dynamic Morphological and Cellular Development
